Therapeutic Target Database, successful target

Drugs by highest clinical status
Approved: Sodium phenylbutyrate (inhibitor); Valproate (inhibitor)
Registered: HBI-8000 (inhibitor)
Phase 3: CMS-024-02 (modulator); Pracinostat (modulator); Abexinostat (modulator); NVP-LAQ824 (inhibitor); SNDX-275 (inhibitor); ITF2357 (inhibitor)
Phase 2: DAC-060 (inhibitor); Remetinostat (inhibitor); Rocilinostat (inhibitor); JNJ-26481585 (modulator); SHAPE (inhibitor); PDX-101 (modulator); MGCD-0103 (inhibitor); APH-0812 (inhibitor)
Phase 1/2: Tractinostat (inhibitor); EDO-S101 (inhibitor); Tinostamustine; CUDC-907 (inhibitor)
Phase 1: CXD-101 (inhibitor); GSK3117391 (modulator); CG-200745 (inhibitor); GSK311739 (modulator); CT-200 (inhibitor); VTR-297; OKI 179; OBP-801 (inhibitor)
Patented: PMID28092474-Compound-33 (inhibitor); Ampicidin analog 2 (inhibitor); Ampicidin analog 1 (inhibitor); PMID29671355-Compound-69 (inhibitor); PMID28092474-Compound-32 (inhibitor); PMID28092474-Compound-34 (inhibitor); PMID29671355-Compound-53 (inhibitor); PMID27376512-Compound-PG-11047 (inhibitor); Indole-based analog 11 (inhibitor); Aniline derivative 1 (inhibitor); PMID27376512-Compound-PG-11048 (inhibitor); Oxazolyl methylthiothiazole derivative 1 (inhibitor)
Preclinical: CS-00028 (antagonist)
Terminated: MKC-1313 (inhibitor)
Investigative: N-(5-Hydroxycarbamoyl-pentyl)-benzamide (inhibitor); Suberic bishydroxamic acid (inhibitor); ST-5732 (inhibitor); CG-1521 (inhibitor); N-(5-Hydroxycarbamoyl-pentyl)-4-methoxy-benzamide (inhibitor); Trichostatin A (inhibitor); CHAP1 (inhibitor); Azelaic bishydroxamic acid (inhibitor); Trifluoromethylketone (inhibitor); Apicidin (inhibitor); Trapoxin (inhibitor); CHAP31 (inhibitor); N-Hydroxy-N'-(4-methylphenyl)octanediamide (inhibitor); N-(2,3-Dimethylphenyl)-N'-hydroxyoctanediamide (inhibitor); N-(2-Ethylphenyl)-N'-hydroxyoctanediamide (inhibitor); N-hydroxy-9,10-dihydroanthracene-9-carboxamide (inhibitor); N-hydroxy-2,2-diphenylacetamide (inhibitor); N-(2,4-Dimethylphenyl)-N'-hydroxyoctanediamide (inhibitor); N-hydroxy-9H-xanthene-9-carboxamide (inhibitor); N-(4-Ethylphenyl)-N'-hydroxyoctanediamide (inhibitor); N-(3,5-Dimethylphenyl)-N'-hydroxyoctanediamide (inhibitor); 2,2-bis(3-fluorophenyl)-N-hydroxyacetamide (inhibitor); N-(2,5-Dimethylphenyl)-N'-hydroxyoctanediamide (inhibitor); 2,2-bis(4-fluorophenyl)-N-hydroxyacetamide (inhibitor); N-Hydroxy-N'-(3-methylphenyl)octanediamide (inhibitor); N-hydroxy-2,2-diphenylpropanamide (inhibitor); N-(3-Ethylphenyl)-N'-hydroxyoctanediamide (inhibitor); N-(3,4-Dimethylphenyl)-N'-hydroxyoctanediamide (inhibitor); N-Hydroxy-N'-(4-methoxyphenyl)octanediamide (inhibitor); 2,2-bis(4-chlorophenyl)-N-hydroxyacetamide (inhibitor); N-Hydroxy-N'-(2-methylphenyl)octanediamide (inhibitor); N-(2,6-Dimethylphenyl)-N'-hydroxyoctanediamide (inhibitor); N1-(biphenyl-4-yl)-N8-hydroxyoctanediamide (inhibitor); N-(2-aminophenyl)nicotinamide (inhibitor); N-(4-aminobiphenyl-3-yl)nicotinamide (inhibitor); N-(2-amino-5-(thiophen-2-yl)phenyl)nicotinamide (inhibitor); N-(2-aminophenyl)-4-methoxybenzamide (inhibitor); 4-Phenylbutyrohydroxamic acid (inhibitor); 8-Oxo-8-phenyl-octanoic acid hydroxyamide (inhibitor); ST-3050 (inhibitor); Octanedioic acid bis-hydroxyamide (inhibitor); ST-2986 (inhibitor); 9,9,9-Trifluoro-8-oxo-nonanoic acid phenylamide (inhibitor); 7-Mercapto-heptanoic acid phenylamide (inhibitor); 6-benzenesulfinylhexanoic acid hydroxamide (inhibitor); N-(2-Mercapto-ethyl)-N'-phenyl-succinamide (inhibitor); 7-Mercapto-heptanoic acid biphenyl-4-ylamide (inhibitor); N-Hydroxy-4-phenylacetylamino-benzamide (inhibitor); 6-(2-Bromo-acetylamino)-hexanoic acid phenylamide (inhibitor); N-Hydroxy-4-(phenylacetylamino-methyl)-benzamide (inhibitor); 7-(Biphenyl-4-yloxy)-1-oxazol-2-yl-heptan-1-one (inhibitor); Octanedioic acid hydroxyamide pyridin-4-ylamide (inhibitor); N-(6-Mercapto-hexyl)-benzamide (inhibitor); 4-Hydroxy-N-(5-hydroxycarbamoyl-pentyl)-benzamide (inhibitor); N-Hydroxy-4-((R)-2-phenyl-butyrylamino)-benzamide (inhibitor); 6-benzenesulfonylhexanoic acid hydroxamide (inhibitor); 9-(Biphenyl-4-yloxy)-1,1,1-trifluoro-nonan-2-one (inhibitor); Thioacetic acid S-(6-phenylcarbamoyl-hexyl) ester (inhibitor); 4-Butyrylamino-N-hydroxy-benzamide (inhibitor); 7-(Naphthalen-2-yloxy)-1-oxazol-2-yl-heptan-1-one (inhibitor)
Investigative: 7-Mercapto-heptanoic acid biphenyl-3-ylamide (inhibitor); 5-(4-hydroxyphenyl)-3H-1,2-dithiole-3-thione (inhibitor); N-Hydroxy-4-(2-phenyl-butyrylamino)-benzamide (inhibitor); 4-Dimethylamino-N-(6-mercapto-hexyl)-benzamide (inhibitor); 7-Mercapto-heptanoic acid pyridin-3-ylamide (inhibitor); 6-Phenoxy-hexane-1-thiol (inhibitor); 4-Benzoylamino-N-hydroxy-benzamide (inhibitor); 4-Chloro-N-(5-hydroxycarbamoyl-pentyl)-benzamide (inhibitor); 8-(Biphenyl-4-yloxy)-1,1,1-trifluoro-octan-2-one (inhibitor); 7-(Biphenyl-3-yloxy)-1-oxazol-2-yl-heptan-1-one (inhibitor); 6-Mercapto-hexanoic acid phenylamide (inhibitor); Cyclostellettamine derivative (inhibitor); N-(5-Hydroxycarbamoyl-pentyl)-4-nitro-benzamide (inhibitor); 5-Mercapto-pentanoic acid phenylamide (inhibitor); Octanedioic acid hydroxyamide pyridin-2-ylamide (inhibitor); N-(2-Mercapto-ethyl)-N'-phenyl-oxalamide (inhibitor); 2-(methylsulfonylthio)ethyl 2-propylpentanoate (inhibitor); (E)-8-Biphenyl-4-yl-1-oxazol-2-yl-oct-7-en-1-one (inhibitor); N-Hydroxy-4-((S)-2-phenyl-butyrylamino)-benzamide (inhibitor); N-Hydroxy-4-(3-phenyl-propionylamino)-benzamide (inhibitor); N-Hydroxy-4-(5-phenyl-pentanoylamino)-benzamide (inhibitor); 8-Oxo-8-phenyl-octanoic acid (inhibitor); N-Hydroxy-4-(4-phenyl-butyrylamino)-benzamide (inhibitor); 6-phenylsulfanylhexanoic acid hydroxamide (inhibitor); ST-2987 (inhibitor); 7-Mercapto-heptanoic acid quinolin-3-ylamide (inhibitor); 5-(4-Chloro-phenyl)-pentanoic acid hydroxyamide (inhibitor); 8-Mercapto-octanoic acid phenylamide (inhibitor); N-(6-Hydroxycarbamoyl-hexyl)-benzamide (inhibitor); 7-(Biphenyl-4-yloxy)-1,1,1-trifluoro-heptan-2-one (inhibitor); 7-Mercapto-heptanoic acid benzothiazol-2-ylamide (inhibitor); N-Hydroxy-4-(pentanoylamino-methyl)-benzamide (inhibitor); PSAMMAPLIN A (inhibitor)

Function: Responsible for the deacetylation of lysine residues on the n-terminal part of the core histones (H2a, H2b, H3 and H4). Histone deacetylation givesa tag for epigenetic repression and plays an important role in transcriptional regulation.
Synonyms: Human histone deacetylase
Target: Histone deacetylase (HDAC)
